Gene set: Lymphoma large-cell
Species: Homo sapiens
Database: Enrichr library Rare Diseases GeneRIF Gene Lists
Set type: genes associated with a disease
Resource: https://www.ncbi.nlm.nih.gov/gene/about-generif

Genes (140):
AICDA ALK BACH2 BAX BCL10 BCL2 BCL6 BCOR BRCA2 BTK CADM1 CARD11 CCL20 CCND1 CCR6 CD19 CD22 CD274 CD28 CD38 CD44 CD5 CD58 CD79B CDKN1A
CHEK1 CREBBP CTLA4 CTNNB1 CXCR4 DNMT1 EGFR EP300 EZH2 FBXW7 FCER2 FCGR2A FCGR3A FCRL4 FOXP1 FOXP3 GATA3 GSTP1 HACE1 HDAC1 HDAC6 HLA-DRB1 HSP90AA1 IDH2 IFNG
IGF1R IGH IKZF1 IL10 IL2 IL21 IL24 IL4 IL6 IL9 IRF4 JAK1 JAK3 KIR3DL2 KL KLHL6 KMT2D LEF1 LMO2 MALAT1 MALT1 MAPK1 MAPK3 MCL1 MIR142
MIR155 MIR17 MIR17HG MIR181A1 MIR21 MIR224 MIR26A1 MIR29A MIR34A MME MS4A1 MTHFR MTOR MYC MYD88 NFKB1 NOTCH1 NOTCH2 NR4A1 NTRK1 PARP1 PAX5 PDCD1 PDCD1LG2 PDGFRA
PIK3CA PIK3CD POU2AF1 POU2F1 PRDM1 PTEN PTPN6 RAC1 RARA RELA RHOA RUNX3 SAMHD1 SETD2 SIRPA SIRT1 SOCS1 SOX11 SPI1 SPIB STAT3 STAT6 TERT TET2 TNFAIP3
TNFRSF14 TNFRSF17 TNFRSF8 TNFSF13 TNFSF13B TOX TP53 TP63 TRA TRB USP2 VDR VEGFA XPO1 ZDHHC11
